GPR85 (Homo sapiens): relations recorded in curated interaction databases

GPR85 interacts with ACP2 (IntAct/BioGRID) [PMID 30021884]; CXCL14 (BioGRID) [PMID 30204129]; UNK (BioGRID) [PMID 25737280].